Relations of Homo sapiens SPDL1 in curated interaction databases, through Pathway Commons

SPDL1 interacts with ABI3BP (BioGRID) [PMID 30258100]; ACTB (BioGRID) [PMID 30258100]; ACTBL2 (BioGRID) [PMID 30258100]; ACTC1 (BioGRID) [PMID 30890647]; AGBL1 (BioGRID) [PMID 30258100]; AHNAK (BioGRID) [PMID 30258100]; ALB (BioGRID) [PMID 30258100]; ANKRD34C (BioGRID) [PMID 30258100]; ARHGAP9 (BioGRID) [PMID 30258100]; ASAP2 (BioGRID) [PMID 30258100]; ASB16 (IntAct/BioGRID) [PMID 28514442, 33961781]; ATAD3B (BioGRID) [PMID 30258100]; ATF7 (BioGRID) [PMID 30258100]; ATXN2L (BioGRID) [PMID 30258100]; BAG6 (BioGRID) [PMID 30258100]; BAZ2B (BioGRID) [PMID 30258100]; BCLAF1 (BioGRID) [PMID 30258100]; BFSP1 (BioGRID) [PMID 33961781]; BIRC3 (BioGRID) [PMID 30948266]; CA8 (IntAct/BioGRID) [PMID 25416956, 25910212]; CAD (BioGRID) [PMID 30258100]; CAND1 (BioGRID) [PMID 30258100]; CCAR1 (BioGRID) [PMID 30258100]; CCDC50 (BioGRID) [PMID 30258100]; CCT3 (BioGRID) [PMID 30258100].
SPDL1 interacts with CCT4 (BioGRID) [PMID 30258100]; CDH23 (BioGRID) [PMID 30258100]; CDIN1 (BioGRID) [PMID 33961781]; CEBPG (BioGRID) [PMID 33961781]; CEP126 (IntAct/BioGRID/HPRD) [PMID 16169070]; CFTR (IntAct) [PMID 36012204]; CLSTN1 (BioGRID) [PMID 30258100]; CLTC (BioGRID) [PMID 30258100]; CLTCL1 (BioGRID) [PMID 30258100]; COL17A1 (BioGRID) [PMID 30258100]; COPA (BioGRID) [PMID 30258100]; COPG1 (BioGRID) [PMID 30258100]; CORO1B (BioGRID) [PMID 30258100]; CPNE3 (BioGRID) [PMID 30258100]; CPNE5 (BioGRID) [PMID 30258100]; CPNE7 (BioGRID) [PMID 30258100]; CPNE8 (BioGRID) [PMID 30258100]; CPNE9 (BioGRID) [PMID 30258100]; CRACD (BioGRID) [PMID 30258100]; CRISP3 (BioGRID) [PMID 30258100]; CRMP1 (BioGRID) [PMID 30258100]; CSE1L (BioGRID) [PMID 30258100]; CTTNBP2 (BioGRID) [PMID 30258100]; CUL1 (BioGRID) [PMID 30258100]; DBF4B (BioGRID) [PMID 30258100].
SPDL1 interacts with DCD (BioGRID) [PMID 30258100]; DDB1 (BioGRID) [PMID 30258100]; DDX21 (BioGRID) [PMID 30258100]; DDX46 (BioGRID) [PMID 30258100]; DHX40 (BioGRID) [PMID 22939629]; DHX9 (BioGRID) [PMID 30258100]; DIAPH2 (BioGRID) [PMID 30258100]; DNAAF4 (IntAct/BioGRID) [PMID 25416956, 26871637]; DOCK1 (BioGRID) [PMID 30258100]; DPYSL2 (BioGRID) [PMID 30258100]; DPYSL3 (BioGRID) [PMID 30258100]; DYNLL1 (BioGRID) [PMID 30258100]; EEF1A2 (BioGRID) [PMID 30258100]; EEF1D (BioGRID) [PMID 30258100]; EIF2S1 (BioGRID) [PMID 30258100]; EIF3A (BioGRID) [PMID 30258100]; EIF3C (BioGRID) [PMID 30258100]; EIF3J (BioGRID) [PMID 30258100]; EIF4A1 (BioGRID) [PMID 30258100]; EIF4G1 (BioGRID) [PMID 30258100]; EPB41L2 (BioGRID) [PMID 30258100]; EPPK1 (BioGRID) [PMID 30258100]; EPRS1 (BioGRID) [PMID 30258100]; ERAL1 (BioGRID) [PMID 30258100]; ERCC1 (BioGRID) [PMID 30258100].
SPDL1 interacts with ERH (BioGRID) [PMID 30258100]; EWSR1 (BioGRID) [PMID 24999758]; FADS2 (IntAct/BioGRID) [PMID 30021884]; FAM234B (IntAct/BioGRID) [PMID 28514442, 33961781]; FASN (BioGRID) [PMID 30258100]; FBXO5 (BioGRID) [PMID 30258100]; FCHSD2 (BioGRID) [PMID 30258100]; FLNA (BioGRID) [PMID 30258100]; FLNB (BioGRID) [PMID 30258100]; FLNC (BioGRID) [PMID 30258100]; FNTA (BioGRID) [PMID 33961781]; FNTB (IntAct/BioGRID) [PMID 26186194, 28514442, 33961781]; GAPDH (BioGRID) [PMID 30258100]; GFAP (BioGRID) [PMID 30258100]; GPS2 (IntAct/BioGRID/HPRD) [PMID 16169070]; GSTA1 (IntAct/BioGRID) [PMID 26186194, 28514442, 33961781]; GSTT2B (IntAct/BioGRID) [PMID 28514442, 33961781]; H2AC11 (BioGRID) [PMID 30258100]; H2AC13 (BioGRID) [PMID 30258100]; H2AC15 (BioGRID) [PMID 30258100]; H2AC16 (BioGRID) [PMID 30258100]; H2AC17 (BioGRID) [PMID 30258100]; H2BC26 (BioGRID) [PMID 30258100]; H2BC5 (BioGRID) [PMID 30258100]; H3-4 (BioGRID) [PMID 30258100].
SPDL1 interacts with H3-5 (BioGRID) [PMID 30258100]; H3C1 (IntAct/BioGRID) [PMID 29568061]; H3C10 (IntAct/BioGRID) [PMID 29568061]; H3C11 (IntAct/BioGRID) [PMID 29568061]; H3C12 (IntAct/BioGRID) [PMID 29568061]; H3C2 (IntAct/BioGRID) [PMID 29568061]; H3C3 (IntAct/BioGRID) [PMID 29568061]; H3C4 (IntAct/BioGRID) [PMID 29568061]; H3C6 (IntAct/BioGRID) [PMID 29568061]; H3C7 (IntAct/BioGRID) [PMID 29568061]; H3C8 (IntAct/BioGRID) [PMID 29568061]; H4C1 (BioGRID) [PMID 30258100]; H4C11 (BioGRID) [PMID 30258100]; H4C12 (BioGRID) [PMID 30258100]; H4C13 (BioGRID) [PMID 30258100]; H4C14 (BioGRID) [PMID 30258100]; H4C15 (BioGRID) [PMID 30258100]; H4C16 (BioGRID) [PMID 30258100]; H4C2 (BioGRID) [PMID 30258100]; H4C3 (BioGRID) [PMID 30258100]; H4C4 (BioGRID) [PMID 30258100]; H4C5 (BioGRID) [PMID 30258100]; H4C6 (BioGRID) [PMID 30258100]; H4C8 (BioGRID) [PMID 30258100]; H4C9 (BioGRID) [PMID 30258100].
SPDL1 interacts with HARS1 (BioGRID) [PMID 26344197]; HAUS7 (IntAct/BioGRID) [PMID 26186194, 28514442, 33961781]; HBD (BioGRID) [PMID 30258100]; HDAC1 (BioGRID) [PMID 34709266]; HMGCS1 (BioGRID) [PMID 22939629]; HNRNPA1 (BioGRID) [PMID 30258100]; HNRNPH1 (BioGRID) [PMID 30258100]; HNRNPU (BioGRID) [PMID 30258100]; HOXA3 (BioGRID) [PMID 30258100]; HSP90AA1 (BioGRID) [PMID 30258100]; HSP90AB1 (BioGRID) [PMID 30258100]; HSPA1A (BioGRID) [PMID 30258100]; HSPA1B (BioGRID) [PMID 30258100]; HSPA1L (BioGRID) [PMID 30258100]; HSPA5 (BioGRID) [PMID 30258100]; HSPA6 (BioGRID) [PMID 30258100]; HSPA7 (BioGRID) [PMID 30258100]; HSPA8 (BioGRID) [PMID 30258100]; IARS1 (BioGRID) [PMID 30258100]; IL12A (IntAct/BioGRID) [PMID 28514442, 33961781]; IPO5 (BioGRID) [PMID 30258100]; IRAG2 (BioGRID) [PMID 30258100]; ITSN1 (BioGRID) [PMID 22558309]; KBTBD4 (BioGRID) [PMID 33417871]; KCNAB3 (BioGRID) [PMID 30258100].
SPDL1 interacts with KDM1A (BioGRID) [PMID 34709266]; KIF11 (BioGRID) [PMID 30258100]; KPNB1 (BioGRID) [PMID 30258100]; KRT27 (BioGRID) [PMID 33961781]; KXD1 (BioGRID) [PMID 33961781]; LAMB2 (BioGRID) [PMID 30258100]; LANCL1 (BioGRID) [PMID 30258100]; LARS1 (BioGRID) [PMID 30258100]; LDLRAD1 (BioGRID) [PMID 33961781]; LYZ (BioGRID) [PMID 30258100]; MAGEA9 (BioGRID) [PMID 33961781]; MAGEA9B (BioGRID) [PMID 33961781]; MAPRE1 (BioGRID) [PMID 35271311]; MAX (BioGRID) [PMID 30258100]; MIF (BioGRID) [PMID 30258100]; MRPS2 (BioGRID) [PMID 30258100]; MRPS23 (BioGRID) [PMID 30258100]; MRPS28 (BioGRID) [PMID 30258100]; MRPS9 (BioGRID) [PMID 30258100]; MSH3 (BioGRID) [PMID 30258100]; MSH6 (BioGRID) [PMID 30258100]; MTF2 (IntAct/BioGRID) [PMID 27705803]; MTHFD1 (BioGRID) [PMID 30258100]; MYBBP1A (BioGRID) [PMID 30258100]; MYC (BioGRID) [PMID 30415952].
SPDL1 interacts with MYH10 (BioGRID) [PMID 30258100]; MYH11 (BioGRID) [PMID 30258100]; MYH14 (BioGRID) [PMID 30258100]; MYH9 (BioGRID) [PMID 30258100]; NEFM (BioGRID) [PMID 30258100]; NEK9 (BioGRID) [PMID 22863883]; NFKBIA (IntAct/BioGRID) [PMID 26186194, 28514442, 33961781]; NPM1 (BioGRID) [PMID 30258100]; NSUN4 (BioGRID) [PMID 30258100]; OTUB1 (BioGRID) [PMID 30258100]; OTUD4 (BioGRID) [PMID 30258100]; P4HB (BioGRID) [PMID 30258100]; PALD1 (BioGRID) [PMID 30258100]; PBRM1 (BioGRID) [PMID 30258100]; PCBP2 (BioGRID) [PMID 30258100]; PCM1 (BioGRID) [PMID 30258100]; PHGDH (BioGRID) [PMID 30258100]; PHKA2 (BioGRID) [PMID 30258100]; PHLPP1 (BioGRID) [PMID 33397691]; PLEC (BioGRID) [PMID 30258100]; PLXND1 (BioGRID) [PMID 30258100]; PMEL (IntAct/BioGRID) [PMID 28514442, 33961781]; POLR2B (BioGRID) [PMID 30258100]; POTEE (BioGRID) [PMID 30258100]; PPP1R18 (IntAct/BioGRID) [PMID 25416956].
SPDL1 interacts with PRH1 (BioGRID) [PMID 30258100]; PRH2 (BioGRID) [PMID 30258100]; PRKDC (BioGRID) [PMID 30258100]; PRKN (BioGRID) [PMID 35987950]; PRMT5 (BioGRID) [PMID 30258100]; PRPF8 (BioGRID) [PMID 30258100]; PRSS3P2 (BioGRID) [PMID 30258100]; PSAT1 (BioGRID) [PMID 30258100]; PSMD14 (BioGRID) [PMID 26344197]; PSME3 (BioGRID) [PMID 30258100]; RAD51B (BioGRID) [PMID 30258100]; RARA (BioGRID) [PMID 30258100]; RBBP8 (BioGRID) [PMID 30258100]; RBM3 (BioGRID) [PMID 30258100]; RBX1 (BioGRID) [PMID 30258100]; RCOR1 (BioGRID) [PMID 34709266]; RET (BioGRID) [PMID 30258100]; RPL11 (BioGRID) [PMID 30258100]; RPL12 (BioGRID) [PMID 30258100]; RPL13 (BioGRID) [PMID 30258100]; RPL22 (BioGRID) [PMID 30258100]; RPL23 (BioGRID) [PMID 30258100]; RPL27 (BioGRID) [PMID 30258100]; RPL27A (BioGRID) [PMID 30258100]; RPL29 (BioGRID) [PMID 30258100].
SPDL1 interacts with RPL3 (BioGRID) [PMID 30258100]; RPL30 (BioGRID) [PMID 30258100]; RPL31 (BioGRID) [PMID 30258100]; RPL35 (BioGRID) [PMID 30258100]; RPL36 (BioGRID) [PMID 30258100]; RPL38 (BioGRID) [PMID 30258100]; RPL4 (BioGRID) [PMID 30258100]; RPL6 (BioGRID) [PMID 30258100]; RPLP1 (BioGRID) [PMID 30258100]; RPLP2 (BioGRID) [PMID 30258100]; RPS10P5 (BioGRID) [PMID 30258100]; RPS14 (BioGRID) [PMID 30258100]; RPS16 (BioGRID) [PMID 30258100]; RPS18 (BioGRID) [PMID 30258100]; RPS19 (BioGRID) [PMID 30258100]; RPS2 (BioGRID) [PMID 30258100]; RPS20 (BioGRID) [PMID 30258100]; RPS23 (BioGRID) [PMID 30258100]; RPS25 (BioGRID) [PMID 30258100]; RPS27A (BioGRID) [PMID 30258100]; RPS27L (BioGRID) [PMID 30258100]; RPS3 (BioGRID) [PMID 30258100]; RPS4X (BioGRID) [PMID 30258100]; RPS5 (BioGRID) [PMID 26344197, 30258100]; RPS9 (BioGRID) [PMID 30258100].
SPDL1 interacts with RTP5 (IntAct/BioGRID) [PMID 25416956]; S100A9 (BioGRID) [PMID 33961781]; SEC13 (IntAct/BioGRID) [PMID 26186194, 28514442, 33961781]; SEC61B (BioGRID) [PMID 32788342]; SEC62 (BioGRID) [PMID 34079125]; SF3B1 (BioGRID) [PMID 30258100]; SF3B2 (BioGRID) [PMID 30258100]; SF3B3 (BioGRID) [PMID 22939629, 30258100]; SGO2 (BioGRID) [PMID 30258100]; SIPA1L1 (BioGRID) [PMID 30258100]; SIRT1 (BioGRID) [PMID 23382074]; SLAIN1 (BioGRID) [PMID 30258100]; SMC2 (BioGRID) [PMID 30258100]; SMC4 (BioGRID) [PMID 30258100]; SNRNP200 (BioGRID) [PMID 30258100]; SNRPD3 (BioGRID) [PMID 30258100]; SOWAHA (BioGRID) [PMID 30258100]; SPTAN1 (BioGRID) [PMID 30258100]; SPTBN1 (BioGRID) [PMID 30258100]; SRXN1 (BioGRID) [PMID 30258100]; STAG2 (BioGRID) [PMID 30258100]; STRN4 (BioGRID) [PMID 30258100]; SULT1C2 (BioGRID) [PMID 30258100]; SYNC (BioGRID) [PMID 33961781]; SYVN1 (BioGRID) [PMID 32888949].
SPDL1 interacts with TADA2B (BioGRID) [PMID 30258100]; TBR1 (BioGRID) [PMID 30258100]; TCP1 (BioGRID) [PMID 30258100]; THNSL1 (BioGRID) [PMID 30258100]; THRAP3 (BioGRID) [PMID 30258100]; THUMPD2 (IntAct/BioGRID) [PMID 28514442, 33961781]; TIPARP (BioGRID) [PMID 35439318]; TJP2 (BioGRID) [PMID 30258100]; TLK2 (IntAct) [PMID 33323470]; TMT1A (BioGRID) [PMID 34079125]; TNPO1 (BioGRID) [PMID 30258100]; TP53BP1 (BioGRID) [PMID 30258100]; TPP2 (BioGRID) [PMID 30258100]; TRAF4 (IntAct/BioGRID) [PMID 25416956]; TRAP1 (BioGRID) [PMID 30258100]; TRDN (BioGRID) [PMID 30258100]; TRIM14 (BioGRID) [PMID 29053956]; TRIM21 (BioGRID) [PMID 30258100]; TRIM28 (BioGRID) [PMID 30258100]; TRRAP (BioGRID) [PMID 30258100]; TUBA1B (BioGRID) [PMID 30258100]; TUBA4B (BioGRID) [PMID 30258100]; TUBB (BioGRID) [PMID 30258100]; TUBB1 (BioGRID) [PMID 30258100]; TUBB2B (BioGRID) [PMID 30258100].
SPDL1 interacts with TUBB3 (BioGRID) [PMID 30258100]; TUBB4A (BioGRID) [PMID 30258100]; TUBB4B (BioGRID) [PMID 30258100]; TUT4 (BioGRID) [PMID 30258100]; TUT7 (BioGRID) [PMID 30258100]; TXLNB (IntAct/BioGRID) [PMID 28514442, 33961781]; U2SURP (BioGRID) [PMID 30258100]; UBR5 (BioGRID) [PMID 30258100]; UBXN1 (BioGRID) [PMID 26344197]; UGGT1 (BioGRID) [PMID 30258100]; UPF1 (BioGRID) [PMID 30258100]; USP11 (BioGRID) [PMID 30258100]; USP15 (IntAct/BioGRID) [PMID 25416956, 33961781]; USP34 (BioGRID) [PMID 30258100]; USP4 (BioGRID) [PMID 30258100]; USP45 (BioGRID) [PMID 30258100]; USP9X (BioGRID) [PMID 30258100]; VCAN (BioGRID) [PMID 30258100]; VPS13D (BioGRID) [PMID 30258100]; WNK1 (BioGRID) [PMID 30258100]; WNK2 (BioGRID) [PMID 30258100]; WNK3 (BioGRID) [PMID 30258100]; XRCC6 (BioGRID) [PMID 30258100]; YBX1 (BioGRID) [PMID 30258100]; YLPM1 (BioGRID) [PMID 22939629].
SPDL1 interacts with ZNF101 (BioGRID) [PMID 30258100]; ZNF225 (BioGRID) [PMID 30258100].